PMC6969427-10020 2019 135 MOESM1 ESM.xlsx-Asthma-COPD-Down-Regulated DIPs
Homo sapiens, Enrichr library Rummagene signatures

Study: PMC6969427
Set type: gene sets mined from supplementary tables of open-access papers
Resource: https://rummagene.com/

Labelled down (79):
- A1BG (alpha-1-B glycoprotein)
- A4GALT (alpha 1,4-galactosyltransferase (P1PK blood group))
- ADAM11 (ADAM metallopeptidase domain 11)
- AGAP2 (ArfGAP with GTPase domain, ankyrin repeat and PH domain 2)
- AGPS (alkylglycerone phosphate synthase)
- AIF1L (allograft inflammatory factor 1 like)
- ALG1 (ALG1 chitobiosyldiphosphodolichol beta-mannosyltransferase)
- ALG1L2 (ALG1 chitobiosyldiphosphodolichol beta-mannosyltransferase like 2)
- AMER3 (APC membrane recruitment protein 3)
- APBB2 (amyloid beta precursor protein binding family B member 2)
- APOC2 (apolipoprotein C2)
- ARMH3 (armadillo like helical domain containing 3)
- BBC3 (BCL2 binding component 3)
- BCL7B (BAF chromatin remodeling complex subunit BCL7B)
- BTN2A1 (butyrophilin subfamily 2 member A1)
- BTN2A2 (butyrophilin subfamily 2 member A2)
- BTN2A3P (butyrophilin subfamily 2 member A3, pseudogene)
- CAND1 (cullin associated and neddylation dissociated 1)
- CATSPER1 (cation channel sperm associated 1)
- CBS (cystathionine beta-synthase)
- CCDC88A (coiled-coil and HOOK domain protein 88A)
- CCL2 (C-C motif chemokine ligand 2)
- CCR10 (C-C motif chemokine receptor 10)
- CCR3 (C-C motif chemokine receptor 3)
- CDA (cytidine deaminase)
- CDH22 (cadherin 22)
- CDX1 (caudal type homeobox 1)
- CEACAM3 (CEA cell adhesion molecule 3)
- CEACAM4 (CEA cell adhesion molecule 4)
- CHRDL2 (chordin like 2)
- CLEC4G (C-type lectin domain family 4 member G)
- CLIP4 (CAP-Gly domain containing linker protein family member 4)
- CMTM1 (CKLF like MARVEL transmembrane domain containing 1)
- CRACR2B (calcium release activated channel regulator 2B)
- CT47A1 (cancer/testis antigen family 47 member A1)
- CT47A10 (cancer/testis antigen family 47 member A10)
- CT47A11 (cancer/testis antigen family 47 member A11)
- CT47A12 (cancer/testis antigen family 47 member A12)
- CT47A2 (cancer/testis antigen family 47 member A2)
- CT47A3 (cancer/testis antigen family 47 member A3)
- CT47A4 (cancer/testis antigen family 47 member A4)
- CT47A5 (cancer/testis antigen family 47 member A5)
- CT47A6 (cancer/testis antigen family 47 member A6)
- CT47A7 (cancer/testis antigen family 47 member A7)
- CT47A8 (cancer/testis antigen family 47 member A8)
- CT47A9 (cancer/testis antigen family 47 member A9)
- CT47B1 (cancer/testis antigen family 47 member B1)
- CT47C1 (cancer/testis antigen family 47 member C1)
- CXCL12 (C-X-C motif chemokine ligand 12)
- DOK2 (docking protein 2)
- EN2 (engrailed homeobox 2)
- FAM131C (family with sequence similarity 131 member C)
- FAM89A (family with sequence similarity 89 member A)
- FGF2 (fibroblast growth factor 2)
- FKBP1A (FKBP prolyl isomerase 1A)
- FKBP1C (FKBP prolyl isomerase family member 1C)
- GIGYF2 (GRB10 interacting GYF protein 2)
- GLIS2 (GLIS family zinc finger 2)
- GM2A (ganglioside GM2 activator)
- GNGT2 (G protein subunit gamma transducin 2)
- GPSM1 (G protein signaling modulator 1)
- H3C13 (H3 clustered histone 13)
- H3C14 (H3 clustered histone 14)
- H3C15 (H3 clustered histone 15)
- H3C2 (H3 clustered histone 2)
- HBB (hemoglobin subunit beta)
- HBD (hemoglobin subunit delta)
- HIGD1A (HIG1 hypoxia inducible domain family member 1A)
- HK2 (hexokinase 2)
- HMG20B (high mobility group 20B)
- HMGA2 (high mobility group AT-hook 2)
- HOXD1 (homeobox D1)
- HPGDS (hematopoietic prostaglandin D synthase)
- HRH3 (histamine receptor H3)
- HS3ST4 (heparan sulfate-glucosamine 3-sulfotransferase 4)
- ICOSLG (inducible T cell costimulator ligand)
- MCUB (mitochondrial calcium uniporter dominant negative subunit beta)
- TMEM255B (transmembrane protein 255B)
- VWA7 (von Willebrand factor A domain containing 7)
